LHX9 (LIM homeobox 9)
Homo sapiens, ChEA3 tissue library, all tissues

Content: genes co-expressed with the factor in samples of this tissue

Co-expressed genes (300):
CNTN5, PRL, SYT4, MAB21L1, KRT8P13, ONECUT2, SLITRK1, NDST3, THSD7A, GFY, CTD-2537I9.19, RP11-805F19.4, RP11-79D8.2, AC116050.1, NR2F1, RP11-927P21.12, ZNRF4, TCF7L2, EVX2, ATAT1, TFAP2D, CTC-512J12.7, CACNA2D1, SLC17A6, INA,
BARHL2, DCX, EBF1, MCF2, STMN2, C11orf87, MSANTD3-TMEFF1, TMEM255A, BNIP3P4, IGFBPL1, ZCCHC12, SLC9C2, NCAM1, AFAP1, NREP, GAP43, OR1F1, PTPRG, RP11-5A11.1, MAP1B, RGS8, LHX2, ZC2HC1A, ST8SIA1, ETFB,
DNER, NHLH2, ADPRM, CPSF4L, ACTL6B, USP11, NKAIN1, TUBA1A, CRMP1, EGFEM1P, ERLEC1P1, FAXC, NEFMP1, TEX14BP, NRN1, ZFHX4, SNAPC3, SEMA4F, PIGFP1, DNAH10OS, AC018892.9, CES5AP1, PDZRN4, GDAP1L1, FNBP1L,
KLC1, TAGLN3, H3-3A, FOXP2, CCNI, NMNAT2, UCHL1, MARCKSL1, RP1-281H8.3, BLCAP, MAP6, SERTAD4, CNTN1, SETP4, MAGED4B, DRAXIN, SVBP, CTD-2207O23.12, TUBB3, GTF2IP1, PAFAH1B3, CTD-2207O23.10, ELAVL4, RIT2, VTI1BP2,
NSG1, CELF4, C1QL4, PDZRN3, AUTS2, GSTA4, SCN3A, RUFY3, CEP170, POU3F2, TUBB2B, CDK5R1, YJEFN3, TMEM196, ELAVL2, FUT9, CSRNP3, ANKRD46, GNG3, MLLT11, MAP2, ANKRD12, GALNT8, UBE2E3, BEND5,
DCC, LHX1, CHRNA4, NUDT11, PAK5, RP1-315G1.1, TNRC6C, DDAH2, PBX3, GPRIN1, EVX1, TMSB15B, NECAB2, MYT1, NFS1, IL11RA, METTL4, ENC1, GPM6A, LEMD3, NRG3, SMG1P6, DCAF7, STMN4, RAB3B,
NHLH1, GPC2, CELF3, PAK3, CARS2, NSG2, ANKRD36B, CNTNAP2, XXBAC-BCX360G3.2, XXBAC-BPG554J19.2, ZNF311, SLC35E2B, ENO2, ATL1, RUNX1T1, FAM27E2, ST8SIA2, SOX4, NLGN1, RP11-465N4.2, NOL4L, PHF21B, CH17-164J11.1, RP11-456P18.2, RP1-203P18.1,
SLC4A8, RP4-614C10.1, CDH12P1, CDH12P3, RP11-974F13, LRCH2, WSB1, RALYL, LCORL, AC097523.3, ZNF804A, RP11-493G17.4, AC009517.2, RCN2, KCNAB1, CADM2, CDH12P4, P4HTM, BEX1, RTN1, WDR88, XXBAC-BPG541D20.6, TMEM151A, AAAS, HCN3,
ZNF382, NACAD, GNB5, GNG2, C22orf42, SYT13, DDHD2, ABCC5, AL132640.1, KIF3A, NR2F2, AP3B2, MYT1L, KLF7, ARMH4, RP11-54D18.2, PGM2L1, UBE3A, GSPT2, CAMK2N2, C5orf24, CDK20, SRGAP3, NBPF25P, KIF5C,
SARS2, DACH2, RP5-935K16.2, RP11-114M5.1, SSBP3, ZNF391, NICOL1, TMSB10, SMARCD3, NALF1, FANCF, ROBO2, GAL3ST4, CNGB1, TMEM163, TMEM169, LRRN3, PTH2, SESTD1, RP11-326E7.1, ATOH1, TUBB2A, BRD3, GNG8, STMN1,
DCLK1, AKAP6, SPAST, DIRAS3, AASDHPPT, HDGFP1, MEX3A, ZFPL1, RSL24D1P11, RP11-1070B7.2, PXYLP1, NFASC, YPEL1, RSPO3, DBN1, SRRM4, MRFAP1L1, UBA1, NOVA1, DCTN6, ZNF738, CTD-2325K12.1, ADGRL3, GDAP1, LIPM,
KALRN, GXYLT1P3, NR4A2, LHX5, CHST8, TDG, ONECUT3, RP11-15E18.5, NOL4, SBK1, CROCCP4, NBEA, BICD1, RP1-37E16.12, RP11-374M1.9, ZNF594, CTTNBP2NL, NGRN, PURG, NARF, JPT1, GNG4, FAM217B, GS1-531I17.3, APBA2
